Organism: Homo sapiens
Source: Enrichr library DSigDB
Set type: genes related to a drug: targets, kinase assay hits, perturbation signatures and literature links
Resource: http://tanlab.ucdenver.edu/DSigDB/DSigDBv1.0/

Genes (56):
- AMBP (alpha-1-microglobulin/bikunin precursor)
- ST8
- HBB (hemoglobin subunit beta)
- PHETA1 (PH domain containing endocytic trafficking adaptor 1)
- CASP3 (caspase 3)
- GLI2 (GLI family zinc finger 2)
- EMP1 (epithelial membrane protein 1)
- ABCC4 (ATP binding cassette subfamily C member 4 (PEL blood group))
- BBS9 (Bardet-Biedl syndrome 9)
- CDT1 (chromatin licensing and DNA replication factor 1)
- CYGB (cytoglobin)
- TRAPPC9 (trafficking protein particle complex subunit 9)
- ATP8A2 (ATPase phospholipid transporting 8A2)
- REG3A (regenerating family member 3 alpha)
- SLC52A2 (solute carrier family 52 member 2)
- EFEMP2 (EGF-like fibulin extracellular matrix protein 2)
- CSF2 (colony stimulating factor 2)
- IGLL3P (immunoglobulin lambda like polypeptide 3, pseudogene)
- CFB (complement factor B)
- SLC7A1 (solute carrier family 7 member 1)
- PRDX2 (peroxiredoxin 2)
- DENND2B (DENN domain containing 2B)
- ATP4A (ATPase H+/K+ transporting subunit alpha)
- TNF (tumor necrosis factor)
- KRT5 (keratin 5)
- CSH1 (chorionic somatomammotropin hormone 1)
- ATP1B1 (ATPase Na+/K+ transporting subunit beta 1)
- ALB (albumin)
- STX2 (syntaxin 2)
- CYP2D6 (cytochrome P450 family 2 subfamily D member 6 (gene/pseudogene))
- PLXNA3 (plexin A3)
- PRF1 (perforin 1)
- SLC17A5 (solute carrier family 17 member 5)
- GCK (glucokinase)
- CYP2C9 (cytochrome P450 family 2 subfamily C member 9)
- CYP2C19 (cytochrome P450 family 2 subfamily C member 19)
- SERPINF2 (serpin family F member 2)
- AK5 (adenylate kinase 5)
- CD8A (CD8 subunit alpha)
- IGLL2P (immunoglobulin lambda like polypeptide 2, pseudogene)
- TFF3 (trefoil factor 3)
- CYREN (cell cycle regulator of NHEJ)
- CYP3A4 (cytochrome P450 family 3 subfamily A member 4)
- CYLD (CYLD lysine 63 deubiquitinase)
- MMP2 (matrix metallopeptidase 2)
- HSD17B10 (hydroxysteroid 17-beta dehydrogenase 10)
- LDHA (lactate dehydrogenase A)
- CD4 (CD4 molecule)
- CCL7 (C-C motif chemokine ligand 7)
- SLCO1A2 (solute carrier organic anion transporter family member 1A2)
- CYP2C8 (cytochrome P450 family 2 subfamily C member 8)
- SUMF2 (sulfatase modifying factor 2)
- SLC9A6 (solute carrier family 9 member A6)
- CYP1A2 (cytochrome P450 family 1 subfamily A member 2)
- SDCBP (syndecan binding protein)
- KSR1 (kinase suppressor of ras 1)

Gene list: ciprofloxacin BOSS
